Organism: Saccharomyces cerevisiae S288C
Source: Saccharomyces Genome Database phenotype annotations

Genes whose perturbation gives this phenotype (274):
- THR1: null, classical genetics, hypersensitive PMID:12016207
- OCH1: null, classical genetics, hypersensitive PMID:12016207; null, systematic mutation set, hypersensitive PMID:12016207
- RLM1: null, systematic mutation set PMID:21179023
- INP53: null, systematic mutation set PMID:21179023
- PER1: null, systematic mutation set PMID:21179023
- RET1: reduction of function, classical genetics PMID:21761155
- BEM2: null, systematic mutation set PMID:21179023
- CDC73: null, classical genetics PMID:22318720
- PSK2: null, systematic mutation set PMID:21179023
- FYV10 (glucose-induced degradation complex subunit FYV10): null, systematic mutation set PMID:14968429
- GND1 (phosphogluconate dehydrogenase (decarboxylating) GND1): null, systematic mutation set PMID:12016207
- CTK3: null, systematic mutation set, hypersensitive PMID:12016207
- RVS161: null, systematic mutation set PMID:12016207
- RPB5: conditional, classical genetics PMID:17179178
- AKR2 (putative palmitoyltransferase AKR2): null, systematic mutation set PMID:21179023
- LHS1: null, systematic mutation set PMID:21179023
- LDB19: null, systematic mutation set PMID:21179023
- LCB4: null, systematic mutation set PMID:21179023
- ARC1: null, systematic mutation set PMID:12016207
- SPT4: null, classical genetics PMID:23335340
- AGE2: null, systematic mutation set PMID:21179023
- DEP1: null, homozygous diploid, systematic mutation set PMID:24360837
- SHE4: null, systematic mutation set PMID:21179023
- SHP1: null, systematic mutation set, hypersensitive PMID:12016207
- PEP12: null, classical genetics PMID:12016207; null, systematic mutation set PMID:12016207; null, classical genetics PMID:23335340
- SPS1: null, systematic mutation set PMID:12016207
- SPT8: null, classical genetics, hypersensitive PMID:12016207; null, systematic mutation set, hypersensitive PMID:12016207; null, homozygous diploid, systematic mutation set, moderate growth defect PMID:16729036; 1 more
- PTK2: null, systematic mutation set PMID:21179023
- LEO1: null, systematic mutation set PMID:12016207
- SIC1: null, systematic mutation set PMID:12016207
- VID24: null, systematic mutation set, hypersensitive PMID:12016207
- CIK1: null, systematic mutation set PMID:12016207
- SPC72: null, systematic mutation set, hypersensitive PMID:12016207
- VPS8: null, systematic mutation set PMID:21179023
- SRN2: null, systematic mutation set PMID:21179023
- TOP1: null, systematic mutation set PMID:21179023
- MUM2: null, systematic mutation set PMID:21179023
- RAD6: null, systematic mutation set, hypersensitive PMID:12016207
- DRS2: null, systematic mutation set PMID:12016207
- SWC3: null, systematic mutation set PMID:21179023
- HST1: null, systematic mutation set PMID:21179023
- VAM3: null, systematic mutation set PMID:21179023
- OPI9: null, systematic mutation set PMID:12016207
- YNR061C: null, systematic mutation set, hypersensitive PMID:12016207; null, homozygous diploid, systematic mutation set PMID:24360837
- ELF1: null, systematic mutation set PMID:12016207
- LGE1: null, systematic mutation set PMID:21179023; null, homozygous diploid, systematic mutation set PMID:24360837
- TGL1: null, systematic mutation set PMID:21179023
- BEM1 (phosphatidylinositol-3-phosphate-binding protein BEM1): null, systematic mutation set, hypersensitive PMID:12016207
- UBI4: null, systematic mutation set PMID:21179023
- RPA49 (DNA-directed RNA polymerase I subunit RPA49): null, classical genetics, hypersensitive PMID:12016207; null, systematic mutation set PMID:12016207
- LEM3: null, systematic mutation set PMID:21179023
- CHO2: null, systematic mutation set PMID:21179023
- RAD23 (Rad23p): null, systematic mutation set PMID:21179023
- UME1: null, systematic mutation set PMID:21179023
- NOP16: null, systematic mutation set PMID:21179023
- MTC6: null, classical genetics, hypersensitive PMID:12016207; null, systematic mutation set, hypersensitive PMID:12016207
- ALG12: null, systematic mutation set PMID:21179023
- CLB2: null, systematic mutation set PMID:21179023
- NPR1: null, systematic mutation set PMID:21179023
- LHP1: null, systematic mutation set PMID:21179023
- VPS45: null, systematic mutation set, hypersensitive PMID:12016207; null, classical genetics PMID:23335340
- COG8: null, systematic mutation set PMID:21179023
- ERV14: null, systematic mutation set PMID:21179023
- BUD31: null, homozygous diploid, systematic mutation set, moderate growth defect PMID:16729036
- STB1: null, systematic mutation set PMID:21179023
- SNF6: null, classical genetics, hypersensitive PMID:12016207; null, systematic mutation set, hypersensitive PMID:12016207
- GSF2: null, systematic mutation set PMID:21179023
- HPR1: null, systematic mutation set, hypersensitive PMID:12016207
- RIM21: null, systematic mutation set PMID:21179023
- WHI2: null, systematic mutation set PMID:21179023
- VPS34: null, classical genetics PMID:23335340
- RPN13: null, systematic mutation set PMID:21179023
- POP4: null, heterozygous diploid, systematic mutation set PMID:24360837
- VMA16: null, homozygous diploid, systematic mutation set, moderate growth defect PMID:16729036
- SLA1: null, systematic mutation set PMID:21179023
- BYE1: null, systematic mutation set PMID:21179023
- VPS3: null, systematic mutation set PMID:12016207
- MCK1 (serine/threonine/tyrosine protein kinase MCK1): null, systematic mutation set, hypersensitive PMID:12016207
- BEM4: null, systematic mutation set PMID:12016207; null, systematic mutation set PMID:21179023
- ELM1: null, systematic mutation set PMID:21179023
- RAD30: reduction of function, classical genetics PMID:34499654
- POP1: null, heterozygous diploid, systematic mutation set PMID:24360837
- RBA50: conditional, classical genetics, permissive temperature (32°C), highly sensitive to MPA; suppressed by overexpression of either RPB3 or RPC10 PMID:29661922
- UBC13: null, systematic mutation set PMID:21179023
- MTC4: null, classical genetics, hypersensitive PMID:12016207; null, systematic mutation set, hypersensitive PMID:12016207
- FAR3: null, systematic mutation set PMID:21179023
- FRK1: null, systematic mutation set PMID:21179023
- TAT1: null, systematic mutation set, hypersensitive PMID:12016207; null, systematic mutation set PMID:21179023
- VMA10: null, homozygous diploid, systematic mutation set, moderate growth defect PMID:16729036
- NPA3: conditional, classical genetics, permissive temperature (30°C), sensitive to MPA PMID:39642114
- IRA2: null, systematic mutation set PMID:12016207
- HXK1: null, systematic mutation set PMID:21179023
- HOM2: null, classical genetics, hypersensitive PMID:12016207; null, systematic mutation set, hypersensitive PMID:12016207
- ECM30: null, systematic mutation set PMID:12016207
- SPT7: null, classical genetics, hypersensitive PMID:12016207; null, systematic mutation set, hypersensitive PMID:12016207
- BRE2: null, systematic mutation set PMID:21179023
- VPS13: null, systematic mutation set PMID:21179023
- IMD2: null, classical genetics PMID:12746440; unspecified, classical genetics PMID:16278936
- CLB5: null, systematic mutation set PMID:21179023
- SET3: null, classical genetics PMID:19379692; null, systematic mutation set PMID:21179023
- DYN2: null, systematic mutation set PMID:21179023
- TLG2: null, systematic mutation set PMID:21179023
- PAN3 (PAN-complex poly(A)-binding subunit PAN3): null, systematic mutation set PMID:21179023
- TSR2: null, systematic mutation set PMID:12016207
- BAP2: null, systematic mutation set PMID:12016207
- ANP1: null, classical genetics PMID:12016207; null, systematic mutation set PMID:12016207
- FCY2 (purine-cytosine permease): null, homozygous diploid, systematic mutation set PMID:24360837
- PBS2: null, systematic mutation set PMID:21179023
- SPT20: null, classical genetics, hypersensitive PMID:12016207; null, systematic mutation set, hypersensitive PMID:12016207; null, homozygous diploid, systematic mutation set, moderate growth defect PMID:16729036
- TOP3: null, systematic mutation set PMID:21179023
- AIM4: null, heterozygous diploid, systematic mutation set PMID:24360837
- VPS30: null, systematic mutation set PMID:21179023
- RTR1: conditional, classical genetics, elevated temperature (37°C) PMID:18408053
- HOG1: null, systematic mutation set PMID:21179023
- FUN12: null, systematic mutation set PMID:12016207
- RIC1: null, systematic mutation set PMID:21179023
- YKR041W: null, systematic mutation set, hypersensitive PMID:12016207
- BMH2: null, systematic mutation set PMID:21179023
- MFT1 (Mft1p): null, systematic mutation set PMID:21179023
- RTT103: null, systematic mutation set PMID:21179023
- PHO23 (Pho23p): null, systematic mutation set PMID:21179023
- SPT3: null, classical genetics, hypersensitive PMID:12016207; null, systematic mutation set, hypersensitive PMID:12016207; null, homozygous diploid, systematic mutation set, moderate growth defect PMID:16729036; 1 more
- NAB2: conditional, classical genetics, permissive temperature (30°C) PMID:21680710
- PEP5: null, classical genetics PMID:12016207; null, systematic mutation set PMID:12016207
- DBF2: null, systematic mutation set PMID:21179023
- SIN3: null, systematic mutation set PMID:21179023
- RCY1: null, systematic mutation set PMID:12016207
- CSR2: null, systematic mutation set PMID:21179023
- SRV2: null, systematic mutation set PMID:12016207
- RAD54 (DNA-dependent ATPase RAD54): null, systematic mutation set PMID:21179023
- QCR10: null, heterozygous diploid, systematic mutation set PMID:24360837
- BUD30: null, classical genetics PMID:12016207; null, systematic mutation set PMID:12016207
- SUR2: null, systematic mutation set PMID:21179023
- YSH1: reduction of function, classical genetics, mycophenolic acid (MPA) inhibits transcription elongation PMID:28877480
- HOF1 (formin-binding protein HOF1): null, systematic mutation set PMID:12016207
- ERG5: null, classical genetics, hypersensitive PMID:12016207; null, systematic mutation set, hypersensitive PMID:12016207
- VPS9: null, systematic mutation set PMID:21179023
- SIF2: null, classical genetics PMID:19379692
- NCL1: null, systematic mutation set PMID:21179023
- RPS8A: null, systematic mutation set PMID:21179023
- RIT1 (tRNA A64-2'-O-ribosylphosphate transferase): null, heterozygous diploid, systematic mutation set PMID:24360837
- SRO7 (Rab GTPase-binding protein SRO7): null, systematic mutation set PMID:21179023
- ILV1 (threonine ammonia-lyase ILV1): null, systematic mutation set, hypersensitive PMID:12016207
- YJR018W: null, systematic mutation set PMID:12016207
- MOT3: null, classical genetics PMID:12016207; null, systematic mutation set PMID:12016207
- KEX2: null, systematic mutation set PMID:21179023
- RAV1: null, systematic mutation set PMID:21179023
- RTF1: null, systematic mutation set PMID:12016207
- BUD14: null, systematic mutation set PMID:21179023
- HHF1: null, systematic mutation set PMID:21179023
- CBC2: null, classical genetics PMID:17636014
- GIM5: null, systematic mutation set PMID:21179023
- RPB9: null, classical genetics, hypersensitive PMID:12016207; null, systematic mutation set PMID:12016207; null, classical genetics PMID:12395202; 1 more
- YPK1: null, systematic mutation set PMID:12016207
- SWR1: null, classical genetics PMID:21357739
- BRE1: null, systematic mutation set, hypersensitive PMID:12016207; null, systematic mutation set PMID:21179023
- HOS4: null, systematic mutation set PMID:21179023
- VPS21: null, systematic mutation set PMID:21179023
- PFK2 (6-phosphofructokinase subunit beta): null, systematic mutation set PMID:12016207
- CLN3: null, systematic mutation set PMID:12016207; null, classical genetics PMID:11535588
- MUS81: null, systematic mutation set PMID:21179023
- FEN2: null, homozygous diploid, systematic mutation set, moderate growth defect PMID:16729036
- HOM6: null, systematic mutation set PMID:12016207
- JHD1: null, homozygous diploid, systematic mutation set PMID:24360837
- SAC3: null, systematic mutation set PMID:12016207
- GET1: null, systematic mutation set PMID:21179023
- MNN10: null, classical genetics PMID:12016207; null, systematic mutation set PMID:12016207; null, systematic mutation set PMID:21179023
- CLB6: null, systematic mutation set PMID:21179023
- STP1: null, systematic mutation set PMID:12016207
- HOS2: null, classical genetics PMID:19379692; null, systematic mutation set PMID:21179023
- PHO80: null, systematic mutation set PMID:12016207
- SIW14: null, systematic mutation set PMID:21179023
- MYO5: null, systematic mutation set PMID:21179023
- BUB2: null, systematic mutation set PMID:21179023
- YPL150W: null, systematic mutation set PMID:12016207
- VPH2: null, systematic mutation set PMID:12016207
- PEP7: null, classical genetics PMID:12016207; null, systematic mutation set PMID:12016207; null, classical genetics PMID:23335340
- RIM13 (Rim13p): null, systematic mutation set PMID:21179023
- VRP1 (Vrp1p): null, systematic mutation set PMID:12016207; null, systematic mutation set PMID:21179023
- VMS1: null, classical genetics PMID:12016207; null, systematic mutation set PMID:12016207
- CDC10 (septin CDC10): null, systematic mutation set PMID:12016207
- CAP2: null, systematic mutation set PMID:21179023
- YJR084W: null, classical genetics PMID:21149575
- SKO1: null, systematic mutation set PMID:21179023
- CCW12: null, homozygous diploid, systematic mutation set, moderate growth defect PMID:16729036
- AMD1: null, homozygous diploid, systematic mutation set PMID:24360837
- PSP2: null, systematic mutation set PMID:21179023
- UBA3: null, systematic mutation set PMID:21179023
- STO1: null, classical genetics PMID:17636014
- PEP3: null, classical genetics PMID:12016207; null, systematic mutation set PMID:12016207
- TRE2: null, heterozygous diploid, systematic mutation set PMID:24360837
- MON2: null, systematic mutation set PMID:21179023
- POL32: null, systematic mutation set PMID:21179023
- BST1 (Bst1p): null, systematic mutation set PMID:21179023
- ERG2: null, systematic mutation set PMID:21179023
- SNF2: null, classical genetics, hypersensitive PMID:12016207; null, systematic mutation set, hypersensitive PMID:12016207
- CTI6: null, systematic mutation set PMID:21179023
- CLN1: null, classical genetics PMID:11535588
- MDJ1: null, systematic mutation set PMID:12016207
- SPT23: null, systematic mutation set PMID:21179023
- THP3: null, classical genetics PMID:21149575
- ORM2: null, systematic mutation set PMID:12016207
- SGV1: conditional, classical genetics, permissive temperature (30°C), mild sensitivity to MPA PMID:12972617; conditional, classical genetics, permissive temperature (30°C) PMID:12972617; reduction of function, classical genetics, mild sensitivity to MPA PMID:12972617
- SER2: null, systematic mutation set PMID:12016207
- ERG6: null, classical genetics, hypersensitive PMID:12016207; null, systematic mutation set, hypersensitive PMID:12016207; null, systematic mutation set PMID:21179023
- SNT1: null, classical genetics PMID:19379692; null, systematic mutation set PMID:21179023
- CTK1: null, systematic mutation set PMID:12016207
- RPS27B: null, systematic mutation set PMID:12016207
- ARL3: null, systematic mutation set PMID:21179023
- RPL40A: null, systematic mutation set PMID:12016207
- VPS33 (tethering complex ATP-binding subunit VPS33): null, systematic mutation set PMID:12016207
- INP52: null, systematic mutation set PMID:21179023
- SSK2: null, systematic mutation set PMID:21179023
- ARD1: null, homozygous diploid, systematic mutation set, moderate growth defect PMID:16729036; null, homozygous diploid, systematic mutation set PMID:24360837
- SYS1: null, systematic mutation set PMID:21179023
- RMI1: null, systematic mutation set PMID:21179023
- HPT1: null, homozygous diploid, systematic mutation set PMID:24360837
- DST1: null, systematic mutation set PMID:12016207; null, systematic mutation set PMID:21179023; null, classical genetics PMID:22544605; 1 more
- SRB8: null, systematic mutation set PMID:21179023
- MSA2: null, systematic mutation set PMID:21179023
- ERG3: null, classical genetics, hypersensitive PMID:12016207; null, systematic mutation set, hypersensitive PMID:12016207; null, homozygous diploid, systematic mutation set, moderate growth defect PMID:16729036; 1 more
- RPB4 (DNA-directed RNA polymerase II subunit RPB4): null, classical genetics, hypersensitive PMID:12016207; null, systematic mutation set, hypersensitive PMID:12016207
- SNF7: null, classical genetics PMID:23335340
- VPS15: null, systematic mutation set, hypersensitive PMID:12016207; null, classical genetics PMID:23335340
- GTA1: null, systematic mutation set PMID:21179023
- PAM17: null, systematic mutation set, hypersensitive PMID:12016207
- NPR2: null, systematic mutation set PMID:21179023
- CDC50: null, systematic mutation set PMID:12016207
- CNE1: null, systematic mutation set PMID:21179023
- CSF1: null, systematic mutation set PMID:12016207
- GPM3: null, heterozygous diploid, systematic mutation set PMID:24360837
- DAL81: null, systematic mutation set, hypersensitive PMID:12016207; null, systematic mutation set PMID:21179023
- SER1: null, classical genetics, hypersensitive PMID:12016207; null, systematic mutation set, hypersensitive PMID:12016207
- SAC6 (fimbrin): null, systematic mutation set PMID:12016207
- SWD1: null, systematic mutation set PMID:21179023
- PAF1 (Paf1p): null, classical genetics, hypersensitive PMID:12016207; null, systematic mutation set, hypersensitive PMID:12016207
- IES1: null, systematic mutation set PMID:21179023
- NEW1: null, systematic mutation set PMID:21179023
- RAM1: null, systematic mutation set PMID:12016207
- ARP5: null, systematic mutation set PMID:12016207
- GOS1: null, systematic mutation set PMID:21179023; null, heterozygous diploid, systematic mutation set PMID:24360837
- TEF4 (translation elongation factor EF1B gamma): null, systematic mutation set PMID:21179023
- BUD8: null, systematic mutation set PMID:21179023
- IES5: null, systematic mutation set PMID:21179023
- GET3 (guanine nucleotide exchange factor GET3): null, systematic mutation set PMID:12016207
- YGL042C: null, classical genetics, hypersensitive PMID:12016207; null, systematic mutation set, hypersensitive PMID:12016207; null, homozygous diploid, systematic mutation set PMID:24360837
- GPN2 (GTPase GPN2): conditional, classical genetics, permissive temperature (32°C), highly sensitive to MPA; rescued by overexpression of either RPC10 and RBA50 PMID:29661922
- UBP6: null, systematic mutation set PMID:12016207; null, systematic mutation set PMID:21179023
- PEP8: null, systematic mutation set PMID:21179023
- GAS1: null, systematic mutation set PMID:12016207
- SAC1: null, systematic mutation set PMID:12016207; null, homozygous diploid, systematic mutation set, moderate growth defect PMID:16729036
- HTZ1: null, systematic mutation set PMID:12016207; null, classical genetics PMID:21357739
- SAP190: null, systematic mutation set PMID:21179023
- NUP188: null, systematic mutation set PMID:21179023
- ARC18: null, systematic mutation set PMID:21179023
- NPT1: null, systematic mutation set PMID:21179023
- YJL175W: null, systematic mutation set, hypersensitive PMID:12016207
- SEC66: null, systematic mutation set PMID:21179023
- ERG24: null, classical genetics, hypersensitive PMID:12016207; null, systematic mutation set, hypersensitive PMID:12016207
- NPL3: null, classical genetics PMID:17636014
- ERG4: null, classical genetics, hypersensitive PMID:12016207; null, systematic mutation set PMID:12016207
- CWH41: null, systematic mutation set PMID:21179023
- RNH70: null, homozygous diploid, systematic mutation set PMID:24360837
- BUD6: null, systematic mutation set PMID:21179023
- SKY1: null, systematic mutation set PMID:12016207
- UBP3: null, systematic mutation set PMID:21179023
- SPC2 (signal peptidase complex subunit SPC2): null, systematic mutation set PMID:21179023
- VPS27: null, systematic mutation set PMID:21179023
- RPB2: conditional, classical genetics, permissive temperature (30°C) PMID:8636112
- RVS167: null, systematic mutation set PMID:21179023
- SSK1: null, systematic mutation set PMID:21179023
- SEC22 (SNAP receptor SEC22): null, systematic mutation set, hypersensitive PMID:12016207
- SLM1: null, systematic mutation set PMID:21179023
- COG5: null, systematic mutation set PMID:21179023

Phenotype: resistance to chemicals: decreased (mycophenolic acid)
Parent terms: is a resistance to chemicals: decreased
